Lewis x epitope biosynthetic process
Mus musculus, Gene Ontology annotations

The chemical reactions and pathways resulting in the formation of a Lewis x epitope, a trisaccharide (beta-D-galactosyl-(1,4)-[alpha-L-fucosyl-(1,3)]-N-acetyl-beta-D-glucosamine) expressed on several glycolipids, glycoproteins, and proteoglycans of the nervous system. The related Lewis x epitope is formed by alpha(1,3) fucosylation of the N-acetylglucosaminyl residue of a type 2 histo-blood group antigen precursor disaccharide.

Identifier: GO:0106402
Parent terms: is a carbohydrate derivative biosynthetic process
Aspect: biological process
Evidence codes: IDA direct assay; IEA electronic annotation; IMP mutant phenotype; ISO sequence orthology; ISS sequence or structural similarity

Genes annotated directly (3):
- Fut4 (fucosyltransferase 4): involved in, ISS; ISO
- Fut9 (fucosyltransferase 9): involved in, IDA PMID:12626397; IMP PMID:22645129; IEA; ISO
- Pofut3 (protein O-fucosyltransferase 3): involved in, IDA PMID:23986452
